Organism: Homo sapiens
Source: Harmonizome dataset GO Biological Process Annotations
Set type: biological process
Association: gene-biological process associations from curated gene annotations
Measurement: association by literature curation

Genes (7):
SLC1A1 SLC1A2 SLC1A3 SLC1A6 SLC25A12 SLC25A13 SLC38A7

Gene set: aspartate transport
The directed movement of aspartate, the anion of aspartic acid, into, out of or within a cell, or between cells, by means of some agent such as a transporter or pore. (Gene Ontology, GO_0015810)
Link: http://amigo.geneontology.org/amigo/term/GO:0015810
